Organism: Homo sapiens
Source: miEAA, miRTarBase mature

microRNAs (10):
hsa-miR-122-5p, hsa-miR-1470, hsa-miR-191-5p, hsa-miR-3614-5p, hsa-miR-4466, hsa-miR-4667-3p, hsa-miR-589-3p, hsa-miR-675-5p, hsa-miR-6793-3p, hsa-miR-877-3p

microRNA set: AACS
